Organism: Homo sapiens
Source: Enrichr library Virus-Host PPI P-HIPSTer 2020
Set type: human proteins that interact, or are predicted to interact, with a virus or viral protein
Resource: http://phipster.org/

Genes (53):
- ATM (ATM serine/threonine kinase)
- B2M (beta-2-microglobulin)
- BAG3 (BAG cochaperone 3)
- BCAN (brevican)
- CD207 (CD207 molecule)
- CD302 (CD302 molecule)
- CD69 (CD69 molecule)
- CD8A (CD8 subunit alpha)
- CLEC10A (C-type lectin domain containing 10A)
- CLEC12A (C-type lectin domain family 12 member A)
- CLEC17A (C-type lectin domain containing 17A)
- CLEC1B (C-type lectin domain family 1 member B)
- CLEC4A (C-type lectin domain family 4 member A)
- CLEC4C (C-type lectin domain family 4 member C)
- CLEC4D (C-type lectin domain family 4 member D)
- CLEC4E (C-type lectin domain family 4 member E)
- CLEC4F (C-type lectin domain family 4 member F)
- CLEC7A (C-type lectin domain containing 7A)
- CLEC9A (C-type lectin domain containing 9A)
- COLEC11 (collectin subfamily member 11)
- EGFR (epidermal growth factor receptor)
- FN1 (fibronectin 1)
- GRB2 (growth factor receptor bound protein 2)
- HLA-C (major histocompatibility complex, class I, C)
- HLA-DMB (major histocompatibility complex, class II, DM beta)
- HLA-DOA (major histocompatibility complex, class II, DO alpha)
- HLA-DOB (major histocompatibility complex, class II, DO beta)
- HLA-DPA1 (major histocompatibility complex, class II, DP alpha 1)
- HLA-DQA1 (major histocompatibility complex, class II, DQ alpha 1)
- HLA-DQA2 (major histocompatibility complex, class II, DQ alpha 2)
- HLA-DQB2 (major histocompatibility complex, class II, DQ beta 2)
- HLA-DRA (major histocompatibility complex, class II, DR alpha)
- HLA-DRB1 (major histocompatibility complex, class II, DR beta 1)
- HLA-DRB3 (major histocompatibility complex, class II, DR beta 3)
- HLA-DRB5 (major histocompatibility complex, class II, DR beta 5)
- KLRF1 (killer cell lectin like receptor F1)
- KLRF2 (killer cell lectin like receptor F2)
- LILRB2 (leukocyte immunoglobulin like receptor B2)
- LY75 (lymphocyte antigen 75)
- MRC1 (mannose receptor C-type 1)
- MRC2 (mannose receptor C-type 2)
- PKD1L2 (polycystin 1 like 2 (gene/pseudogene))
- PLA2R1 (phospholipase A2 receptor 1)
- PRG2 (proteoglycan 2, pro eosinophil major basic protein)
- PSMD4 (proteasome 26S subunit ubiquitin receptor, non-ATPase 4)
- REG4 (regenerating family member 4)
- SRC (SRC proto-oncogene, non-receptor tyrosine kinase)
- STAT1 (signal transducer and activator of transcription 1)
- STAT3 (signal transducer and activator of transcription 3)
- TERF1 (telomeric repeat binding factor 1)
- TERF2 (telomeric repeat binding factor 2)
- VCAM1 (vascular cell adhesion molecule 1)
- VCAN (versican)

Set: Human gammaherpesvirus 4 putative BZLF2 protein (gene: BZLF2)
